Organism: Homo sapiens
Source: Alliance of Genome Resources disease annotations
Evidence codes: IAGP association of genotype and phenotype

Associated genes (1):
- CD274 (CD274 molecule): implicated, IAGP

Disease: infantile onset multisystem autoimmune disease 5
An infantile onset multisystem autoimmune disease characterized predominantly by neonatal-onset type 1 diabetes mellitus due to complete insulin deficiency that has material basis in homozygous mutation in the PDL1 gene on chromosome 9p24.
Identifier: DOID:0061164
Parent terms: is a autosomal recessive disease; is a infantile onset multisystem autoimmune disease
